Organism: Arabidopsis thaliana
Source: Gene Ontology annotations
Aspect: biological process
Evidence codes: ISS sequence or structural similarity

Genes annotated directly (3):
- PP2AA2 (protein phosphatase 2A subunit A2): acts upstream of or within, ISS PMID:7811971
- PP2AA3 (protein phosphatase 2A subunit A3): acts upstream of or within, ISS PMID:7811971
- ATB' ALPHA (Protein phosphatase 2A regulatory B subunit family protein): acts upstream of or within, ISS PMID:9128737

Further genes annotated to more specific terms (9):
- ANK6 (Ankyrin repeat family protein)
- AT2G25760 (Protein kinase family protein)
- AT3G03940 (Protein kinase family protein)
- AT4G16360 (SNF1-related protein kinase regulatory subunit beta-2)
- AT4G36390 (Methylthiotransferase)
- AT5G06830 (uncharacterized protein)
- AT5G18190 (Protein kinase family protein)
- AT5G22090 (FAF-like protein (DUF3049))
- ROC1 (rotamase CYP 1)

GO term: regulation of phosphorylation
Any process that modulates the frequency, rate or extent of addition of phosphate groups into a molecule.
Identifier: GO:0042325
Parent terms: is a regulation of metabolic process
Regulates: regulates phosphorylation
Child terms with annotated genes: regulation of protein phosphorylation (8); negative regulation of phosphorylation (2); regulation of kinase activity (3)
